Organism: Homo sapiens
Source: Enrichr library PFOCR Pathways 2023
Set type: genes read from a pathway figure of a published paper
Resource: https://pfocr.wikipathways.org/

Genes (9):
TSC2 NF1 SGK1 MTOR DEPTOR TSC1 RICTOR RHEB PTEN

Set: PMC6675248 F1
Study: PMC6675248
